Organism: Homo sapiens
Source: MSigDB 2026.2.Hs, GO molecular function

Members (152):
TAF7 MLLT10 LRWD1 MORC4 UHRF2 MBD3L2 UIMC1 JADE3 MBD3 MSH6 TAF1 ZMYND11 BRD4 DNMT1 SUV39H2 GLYR1 JADE2 MORC3 ZMYND8 BARD1 FGF2 YEATS4 MPHOSPH8 PARTICL CHD5
MSL3B ATAD2B BRPF3 ZCWPW2 RAD17 ERCC6 PIH1D1 JARID2 PHF8 SUV39H1 SPIN4 L3MBTL1 MBD3L4 MBD3L5 ING2 MSL2 RAG2 RNF169 KLF12 ING1 MEG3 LBR BRCA1 BRD7 CHD1L
PYGO1 CDY2A DNAJC2 SETDB1 CBX5 RPA1 PHF14 SPIN3 TOPBP1 SUZ12 HELLS PRDM16 THAP7 MBD3L3 MDC1 PTENP1-AS BRD2 PHIP BAZ2A FMR1 STK38 BRPF1 TAF3 NBN ZCWPW1
CBX2 CBX1 NCAPG2 BRD1 CHD1 CDY1 MTF2 CBX3 SPIN1 H2AX CBX8 BRD9 RRP8 HLTF EPC1 CHD8 SGF29 KDM4A NEAT1 ING3 TNF RHNO1 PWP1 ATRX MBD2
SPIN2B DPPA3 JADE1 CDYL2 MLLT3 TAF1L CASC11 TTLL12 PHF19 TONSL PWWP2A MLLT6 L3MBTL2 BRD3 TRIM28 TNRC18 SPIN2A HTATSF1 MBTD1 CXXC1 MBD3L2B MBD1 HDGFL2 PHF1 CDYL
ZNF618 MBD3L1 YEATS2 CDY1B MSL3 H1-2 BRDT MECP2 DNTTIP1 CCDC38 PHF2 CBX4 CDY2B NCAPD3 WDR5 TRIM24 PHF13 UHRF1 ING4 TDRD3 UVSSA FIRRE USP15 ING5 KMT2E
DPF2 TP53BP1

Gene set: GOMF_CHROMATIN_PROTEIN_ADAPTOR_ACTIVITY
chromatin-protein adaptor activity
Exact source: GO:0140463
